Gene list: PMC3163776__F2
Species: Homo sapiens
Database: Harmonizome dataset PFOCR Pathway Figure Associations 2023
Description: IRE1Alpha-XBP1 pathway in inflammation (Pathway Figure Optical Character Recognition, )
Study: PMC3163776
Link: https://pfocr.wikipathways.org/figures/PMC3163776__F2.html
Set type: pathway

Genes (8):
BAX, IL6, PAIP1, TLR2, TLR4, TNF, TRAF2, TRAF6
